# caveola assembly

Organism: Bos taurus
Source: Gene Ontology annotations
Aspect: biological process
Evidence codes: IBA biological aspect of ancestor; IEA electronic annotation; ISS sequence or structural similarity

The aggregation, arrangement and bonding together of a set of components to form a caveola. A caveola is a plasma membrane raft that forms a small pit, depression, or invagination that communicates with the outside of a cell and extends inward, indenting the cytoplasm and the cell membrane.

Genes annotated directly (7):
- CAV1 (caveolin 1): involved in, IEA; IBA
- CAV2 (caveolin 2): involved in, IEA; IBA; ISS PMID:12633858
- CAV3 (caveolin 3): involved in, IEA; IBA
- FLOT1 (flotillin 1): involved in, IEA
- ILK (integrin linked kinase): involved in, ISS; IEA
- IQGAP1 (IQ motif containing GTPase activating protein 1): involved in, IEA
- PACSIN2 (protein kinase C and casein kinase substrate in neurons 2): involved in, IEA

Shown not to apply (1):
- EMP2 (epithelial membrane protein 2): involved in, ISS

Identifier: GO:0070836
Synonyms: caveola formation
Parent terms: is a plasma membrane raft assembly
